Organism: Homo sapiens
Source: Harmonizome dataset DISEASES Text-mining Gene-Disease Association Evidence Scores 2025
Set type: disease
Association: gene-disease associations from automated text-mining of biomedical literature
Measurement: association by text-mining

Genes (31):
- PTH (parathyroid hormone)
- CRTC1 (CREB regulated transcription coactivator 1)
- CDC73 (cell division cycle 73)
- KRT14 (keratin 14)
- ADCK1 (aarF domain containing kinase 1)
- KRT5 (keratin 5)
- TG (thyroglobulin)
- HMGA2 (high mobility group AT-hook 2)
- MEN1 (menin 1)
- KRT7 (keratin 7)
- SERPINB5 (serpin family B member 5)
- BROX (BRO1 domain and CAAX motif containing)
- SAPCD1 (suppressor APC domain containing 1)
- KRT19 (keratin 19)
- PLAG1 (PLAG1 zinc finger)
- GATA3 (GATA binding protein 3)
- ANO1 (anoctamin 1)
- USF3 (upstream transcription factor family member 3)
- CHGA (chromogranin A)
- CRTC3 (CREB regulated transcription coactivator 3)
- PAX8 (paired box 8)
- AP2S1 (adaptor related protein complex 2 subunit sigma 1)
- PRUNE2 (prune homolog 2 with BCH domain)
- NKX2-1 (NK2 homeobox 1)
- GCM2 (GCM transcription factor 2)
- ABHD5 (abhydrolase domain containing 5, lysophosphatidic acid acyltransferase)
- MAML2 (mastermind like transcriptional coactivator 2)
- MAML3 (mastermind like transcriptional coactivator 3)
- CASR (calcium sensing receptor)
- MAML1 (mastermind like transcriptional coactivator 1)
- CDKN2C (cyclin dependent kinase inhibitor 2C)

Gene set: Lipoadenoma
An adenoma that is composed_of adipose tissue. (Human Disease Ontology, DOID_5398)
